Disease: blepharospasm
Species: Caenorhabditis elegans
Database: Alliance of Genome Resources disease annotations
Description: A focal dystonia that is characterized by the involuntary, forcible contraction of the muscles controlling eye blinks.
Identifier: DOID:529
Synonyms: blepharospasms
Parent terms: is a focal dystonia; is a eyelid disease
Evidence codes: IEA electronic annotation

Associated genes (1):
- dop-1 (Dopamine receptor 1): implicated via orthology, IEA based on DRD5 (Hsa)
